Set: Early Rheumatoid Arthritis
Species: Homo sapiens
Database: Enrichr library DisGeNET
Set type: genes associated with a disease
Resource: https://www.disgenet.org

Genes (54):
TLR4 TNF TNFRSF11A TLR1 MIR223 CRP ACP1 ABCA4 FLG GNA12 CDR3 TNFRSF13B IL17A TLR2 IL17D IL6 VIM CSF2 IL21R CCR6 IL21 TRAF1 CARD8 HLA-DRB1 RORC
MBL2 CXCL9 RBM45 IL2 VIP SFTPD IL9 IL17C GDE1 URI1 NAT2 IL22 CCR5 OAP PTPN22 IL2RB STAT3 IFNG IL4R IL10 CXCR3 PADI4 SOST TBX21 MMP9
TNFSF11 CTLA4 VDR TNFSF13B
